short distal phalanx of finger
Homo sapiens, Harmonizome dataset HPO Gene-Disease Associations

Short distance from the end of the finger to the most distal interphalangeal crease or the distal interphalangeal joint flexion point. That is, hypoplasia of one or more of the distal phalanx of finger. (Human Phenotype Ontology, HP_0009882)

Link: http://compbio.charite.de/hpoweb/showterm?id=HP:0009882
Set type: phenotype
Association: gene-phenotype associations by mapping disease genes to disease phenotypes
Measurement: association by data aggregation

Genes (69):
BMP2, FAM111A, HOXA13, PHF6, KDM5C, CLCN7, ZBTB20, H19, EDA, MGP, ARSL, PIGV, DOCK6, POC1A, ARID1B, EVC, PTHLH, SMARCE1, FLNA, EVC2, RBPJ, IFT122, COL10A1, NFIX, PTCH2,
SETBP1, TRPV4, SMARCA4, KCNJ8, SMARCB1, GGCX, ARHGAP31, TRPS1, NOTCH1, EOGT, WDR19, ZMPSTE24, COL2A1, BCR, FIG4, TBC1D24, SUFU, HOXD13, RPS6KA3, SOX11, IHH, GDF5, ARID1A, ROR2, BMPR1B,
ABCC9, NOG, TBX3, PCNT, GPC3, STAMBP, CHST3, IFT43, WNT7A, MAPK1, LMNA, WDR35, CRKL, NOTCH2, COMP, JAG1, EDA2R, PTCH1, CTSK
